# D-xylose metabolic process

Organism: Xenopus laevis
Source: Gene Ontology annotations
Aspect: biological process
Evidence codes: IEA electronic annotation

The chemical reactions and pathways involving D-xylose, a naturally occurring plant polysaccharide.

Genes annotated directly (3):
- uxs1.L (UDP-glucuronate decarboxylase 1 L homeolog): acts upstream of or within, IEA
- xylb.L (xylulokinase homolog (H. influenzae) L homeolog): acts upstream of or within, IEA
- uxs1.S (UDP-glucuronate decarboxylase 1 S homeolog): acts upstream of or within, IEA

Identifier: GO:0042732
Synonyms: D-xylose metabolism
Parent terms: is a pentose metabolic process
